# Neurodegeneration due to 3-hydroxyisobutyryl-CoA hydrolase deficiency ORPHA:88639

Organism: Homo sapiens
Source: Enrichr library Orphanet Augmented 2021
Set type: genes associated with a disease
Resource: http://www.orphadata.org/

Genes (101):
- CCDC90B (coiled-coil domain containing 90B)
- MRPL42 (mitochondrial ribosomal protein L42)
- TRIP11 (thyroid hormone receptor interactor 11)
- ANKRD26 (ankyrin repeat domain 26)
- CYP3A5 (cytochrome P450 family 3 subfamily A member 5)
- PCCA (propionyl-CoA carboxylase subunit alpha)
- FRA10AC1 (FRA10A associated CGG repeat 1)
- KTN1 (kinectin 1)
- IFT88 (intraflagellar transport 88)
- KRIT1 (KRIT1 ankyrin repeat containing)
- COG6 (component of oligomeric golgi complex 6)
- SAR1B (secretion associated Ras related GTPase 1B)
- ORC4 (origin recognition complex subunit 4)
- SUGT1 (SGT1 assembly cochaperone of MIS12 kinetochore complex)
- RNF170 (ring finger protein 170)
- NSUN6 (NOP2/Sun RNA methyltransferase 6)
- CEP70 (centrosomal protein 70)
- LARP1B (La ribonucleoprotein 1B)
- GTF2H5 (general transcription factor IIH subunit 5)
- AFG1L (AFG1 like ATPase)
- SCRN3 (secernin 3)
- DPH6 (diphthamine biosynthesis 6)
- NEMF (nuclear export mediator factor)
- LARP4 (La ribonucleoprotein 4)
- ZNF280D (zinc finger protein 280D)
- GFM1 (G elongation factor mitochondrial 1)
- NDUFA5 (NADH:ubiquinone oxidoreductase subunit A5)
- MKLN1 (muskelin 1)
- ALDH6A1 (aldehyde dehydrogenase 6 family member A1)
- ICE2 (interactor of little elongation complex ELL subunit 2)
- L2HGDH (L-2-hydroxyglutarate dehydrogenase)
- NDUFAF6 (NADH:ubiquinone oxidoreductase complex assembly factor 6)
- SLC35A3 (solute carrier family 35 member A3)
- ZC3H14 (zinc finger CCCH-type containing 14)
- NADK2 (NAD kinase 2, mitochondrial)
- EHHADH (enoyl-CoA hydratase and 3-hydroxyacyl CoA dehydrogenase)
- NIT2 (nitrilase family member 2)
- BKGD (beta-keto-L-gulonate decarboxylase)
- NOSTRIN (nitric oxide synthase trafficking)
- TCAIM (T cell activation inhibitor, mitochondrial)
- TSEN2 (tRNA splicing endonuclease subunit 2)
- PPA2 (inorganic pyrophosphatase 2)
- ATE1 (arginyltransferase 1)
- ADH4 (alcohol dehydrogenase 4 (class II), pi polypeptide)
- TMEM135 (transmembrane protein 135)
- COX11 (cytochrome c oxidase copper chaperone COX11)
- ETFDH (electron transfer flavoprotein dehydrogenase)
- SLC30A9 (solute carrier family 30 member 9)
- PEX1 (peroxisomal biogenesis factor 1)
- ZNG1E (Zn regulated GTPase metalloprotein activator 1E)
- EMC2 (ER membrane protein complex subunit 2)
- PIGP (phosphatidylinositol glycan anchor biosynthesis class P)
- GOLGA4 (golgin A4)
- TTC19 (tetratricopeptide repeat domain 19)
- DBT (dihydrolipoamide branched chain transacylase E2)
- PHKB (phosphorylase kinase regulatory subunit beta)
- DYNC2LI1 (dynein cytoplasmic 2 light intermediate chain 1)
- PLA2G12A (phospholipase A2 group XIIA)
- PTGR2 (prostaglandin reductase 2)
- GCFC2 (GC-rich sequence DNA-binding factor 2)
- TMEM106B (transmembrane protein 106B)
- LCLAT1 (lysocardiolipin acyltransferase 1)
- DTWD1 (DTW motif tRNA-uridine aminocarboxypropyltransferase 1)
- NDUFB5 (NADH:ubiquinone oxidoreductase subunit B5)
- PTCD3 (pentatricopeptide repeat domain 3)
- BCKDHB (branched chain keto acid dehydrogenase E1 subunit beta)
- FGGY (FGGY carbohydrate kinase domain containing)
- ANGPTL3 (angiopoietin like 3)
- NUDT9 (nudix hydrolase 9)
- NUBPL (NUBP iron-sulfur cluster assembly factor, mitochondrial)
- CBR4 (carbonyl reductase 4)
- MRPS5 (mitochondrial ribosomal protein S5)
- CCDC91 (coiled-coil domain containing 91)
- ACADM (acyl-CoA dehydrogenase medium chain)
- ZNF480 (zinc finger protein 480)
- ACADSB (acyl-CoA dehydrogenase short/branched chain)
- PPIG (peptidylprolyl isomerase G)
- METTL15 (methyltransferase 15, mitochondrial 12S rRNA N4-cytidine)
- FYB2 (FYN binding protein 2)
- AKAP9 (A-kinase anchoring protein 9)
- FRK (fyn related Src family tyrosine kinase)
- SCP2 (sterol carrier protein 2)
- CCDC171 (coiled-coil domain containing 171)
- NDUFA9 (NADH:ubiquinone oxidoreductase subunit A9)
- NDUFS1 (NADH:ubiquinone oxidoreductase core subunit S1)
- SHPRH (SNF2 histone linker PHD RING helicase)
- FBXO22 (F-box protein 22)
- TBCK (TBC1 domain containing kinase)
- CYB5A (cytochrome b5 type A)
- STAU2 (staufen double-stranded RNA binding protein 2)
- NEK1 (NIMA related kinase 1)
- RMDN1 (regulator of microtubule dynamics 1)
- SIRT5 (sirtuin 5)
- ACAT1 (acetyl-CoA acetyltransferase 1)
- GALK2 (galactokinase 2)
- GPLD1 (glycosylphosphatidylinositol specific phospholipase D1)
- ODR4 (odr-4 GPCR localization factor homolog)
- ZNF638 (zinc finger protein 638)
- HIBCH (3-hydroxyisobutyryl-CoA hydrolase)
- NAPEPLD (N-acyl phosphatidylethanolamine phospholipase D)
- SPTLC3 (serine palmitoyltransferase long chain base subunit 3)
